Gene set: SNRPN
Species: Homo sapiens
Database: Harmonizome dataset Pathway Commons Protein-Protein Interactions
Description: small nuclear ribonucleoprotein polypeptide N. The protein encoded by this gene is one polypeptide of a small nuclear ribonucleoprotein complex and belongs to the snRNP SMB/SMN family. The protein plays a role in pre-mRNA processing, possibly tissue-specific alternative splicing events. Although individual snRNPs are believed to recognize specific nucleic acid sequences through RNA-RNA base pairing, the specific role of this family member is unknown. The protein arises from a bicistronic transcript that also encodes a protein identified as the SNRPN upstream reading frame (SNURF). Multiple transcription initiation sites have been identified and extensive alternative splicing occurs in the 5' untranslated region. Additional splice variants have been described but sequences for the complete transcripts have not been determined. The 5' UTR of this gene has been identified as an imprinting center. Alternative splicing or deletion caused by a translocation event in this paternally-expressed region is responsible for Angelman syndrome or Prader-Willi syndrome due to parental imprint switch failure. [provided by RefSeq, Jul 2008] (NCBI Entrez Gene Database, 6638)
Link: http://www.ncbi.nlm.nih.gov/gene/6638
Set type: interacting protein
Association: protein-protein associations from low-throughput or high-throughput protein-protein interaction data
Measurement: association by data aggregation

Genes (117):
SF3B1, RRP9, ELOC, SKIC8, DDX21, RNF2, SF3A2, GPATCH11, LRIF1, RBFOX1, KPNA1, SNRPD1, UPF1, KPNA2, DNAJC8, NHP2, SF3B4, UBC, SNRPG, RUVBL2, ADAR, GTF2B, U2AF2, TGS1, GAR1,
PRMT5, SNRPD3, CRTAP, SF3B5, FBL, ZBTB1, SART3, SUZ12, KEAP1, DKC1, NUFIP1, GPATCH4, ARL4D, MEPCE, CCDC97, COG8, DDX20, GTF2I, SSB, SNRPE, SNRPA1, C1QBP, RBMY1A1, NOP10, GIGYF2,
GEMIN4, NOP56, PHF5A, EZH2, RBM39, CLNS1A, PABPC1, RUVBL1, RIF1, RSL1D1, U2SURP, HNRNPUL1, TARDBP, ZNHIT6, KPNB1, DHX9, PINX1, MAFG, SF3A1, DDX46, TTC33, DHX30, SNU13, COIL, CD2BP2,
LSM4, HTATSF1, IBTK, SF3B2, SNRPB, HNRNPF, POP7, IPO5, P3H1, DDX42, SNRPF, HNRNPA1, TP53, RPL17, EFTUD2, STK16, SNCG, NOLC1, WDR43, DHX15, SNRPB2, KHDRBS1, WRAP53, HCFC1, CLK2,
CHERP, RBM17, NOP58, SF3B3, URB1, SF3A3, SMN2, ZNHIT3, SH3GL3, SNRPD2, KPNA6, CTBP1, SNRNP70, LARP7, YWHAZ, GEMIN2, PRPF3
